# SRC (SRC proto-oncogene, non-receptor tyrosine kinase)

Organism: Homo sapiens
Source: KEA3, PTMsigDB library
Content: substrates from PTMsigDB

Substrates (224):
ABL1, AFAP1, AGTR1, AKAP8, ANXA1, ANXA2, AP2B1, AR, ARAF, ARHGAP5, ARHGDIA, ARHGDIB, ARHGEF4, ATG9A, ATP1A1, ATXN2L, AURKA, BCAR1, BCLAF1, BDKRB2, BMX, CACNA1C, CASP8, CASP9, CAV1,
CAV2, CBL, CBLC, CCDC88A, CCDC88C, CCR7, CD46, CD93, CDC25A, CDC42, CDCP1, CDH2, CDH5, CDK1, CDK4, CDKN1B, CFL1, CHKA, CHN2, CHRNA7, CLTC, CNKSR1, CNN2, CNN3, CORO7,
CTNNB1, CTTN, CYP19A1, DAPP1, DDR2, DGKA, DLG4, DVL2, EGFR, ELMO1, EMD, ESR1, EWSR1, EZR, FBXO5, FCRL3, FER, FERMT2, FHIT, FHL1, FHOD1, FIP1L1, FLOT1, FLT4, FUBP1,
FUS, FXN, G3BP1, G6PD, GAB1, GAPDH, GIT1, GJA1, GLRB, GRB10, GRIK2, GRIN1, GRIN2A, GRK2, GSN, GTF2I, GUCY1B1, HCN4, HCRTR1, HIPK2, HK1, HK2, HLA-A, HLA-B, HNF4A,
HNRNPK, HRAS, HSP90AB1, IKBKB, IKBKG, ITGB3, ITGB7, JUP, KCNA3, KCNB1, KCND3, KCNJ1, KDR, KHSRP, KIF11, KRT19, L1CAM, LDHA, LPP, LRP1, MAPRE1, MAPT, MDM2, MEGF10, MMP14,
MPZL1, MUC1, MYH9, MYLK, NCKIPSD, NDFIP2, NDUFV2, NELFCD, NOS2, NOXA1, NPHP1, NRAS, OCLN, PAG1, PBK, PDHA1, PDPK1, PELP1, PFN1, PIP5K1C, PKD1, PLCG2, PLD2, PLEKHG2, PLSCR1,
PPP2CA, PRKCD, PRKD1, PRKD2, PROM1, PTEN, PTK2, PTK2B, PTPN6, PTPRA, PTPRJ, PTTG1IP, PXN, RAB34, RAC1, RACK1, RAF1, RAPGEF1, RBM10, RET, RGS16, RHBG, RHOU, RMDN3, RPS6KA3,
RPS6KB2, RRAS, SDC1, SDC2, SDC4, SDCBP, SDHA, SF3B2, SFPQ, SH3GL1, SH3GLB1, SH3PXD2B, SHC1, SHC3, SLC11A1, SLC25A4, SNCA, SPRY2, SPTAN1, SRC, SRRT, STAP2, STAT1, STAT3, STAT5A,
STAT5B, SYNJ2, TERT, TFG, TFRC, TGFBR2, THRAP3, THRB, TLR3, TNS3, TRIP10, TRIP6, TRPV1, UGT2B7, USP2, VAMP7, VAV3, VIL1, WASF1, WBP2, WNK4, WWOX, XRCC6, ZC3H4
